sodium:chloride symporter activity
Sus scrofa, Gene Ontology annotations

Enables the transfer of a solute or solutes from one side of a membrane to the other according to the reaction: Na+(out) + Cl-(out) = Na+(in) + Cl-(in).

Identifier: GO:0015378
Parent terms: is a monoatomic anion:sodium symporter activity; is a chloride:monoatomic cation symporter activity
Child terms with annotated genes: dopamine:sodium symporter activity (2); gamma-aminobutyric acid:sodium:chloride symporter activity (6); norepinephrine:sodium symporter activity (1); serotonin:sodium:chloride symporter activity (3); sodium:potassium:chloride symporter activity (3)
Aspect: molecular function
Evidence codes: IEA electronic annotation

Genes annotated directly (2):
- SLC12A3 (solute carrier family 12 member 3): enables, IEA
- SLC6A2 (solute carrier family 6 member 2): enables, IEA

Further genes annotated to more specific terms (12):
- SLC6A4 (solute carrier family 6 member 4)
- SLC12A2 (solute carrier family 12 member 2)
- SLC6A1 (solute carrier family 6 member 1)
- SLC6A8 (solute carrier family 6 member 8)
- SLC18A1 (solute carrier family 18 member A1)
- SLC6A13 (solute carrier family 6 member 13)
- SLC6A11 (solute carrier family 6 member 11)
- SLC6A6 (solute carrier family 6 member 6)
- SLC6A3 (solute carrier family 6 member 3)
- SLC12A1 (solute carrier family 12 member 1)
- SLC6A12 (solute carrier family 6 member 12)
- SLC18A2 (solute carrier family 18 member A2)
